leucyl-tRNA aminoacylation
Arabidopsis thaliana, Gene Ontology annotations

The process of coupling leucine to leucyl-tRNA, catalyzed by leucyl-tRNA synthetase. The leucyl-tRNA synthetase is a class-I synthetase. The activated amino acid is transferred to the 2'-OH group of a leucine-accetping tRNA. The 2'-O-aminoacyl-tRNA will ultimately migrate to the 3' position via transesterification.

Identifier: GO:0006429
Parent terms: is a tRNA aminoacylation for protein translation
Aspect: biological process
Evidence codes: IBA biological aspect of ancestor; IEA electronic annotation

Genes annotated directly (2):
- AT1G09620 (ATP binding/leucine-tRNA ligases/aminoacyl-tRNA ligase): involved in, IEA; IBA
- EMB2369 (tRNA synthetase class I (I, L, M and V) family protein): involved in, IEA; IBA
